Organism: Homo sapiens
Source: CellMarker 2.0
Tissue: Lymph
Condition: NorFollicular lymphoma tumormal

Marker genes (2):
- CD19 (CD19 molecule): experiment (PMID 31028278)
- IgD: experiment (PMID 31028278)

Cell type: Naive B cell, Lymph, NorFollicular lymphoma tumormal
Cell Ontology: CL:0000788
Papers: CXCR5 + CD8 + T cells are a distinct functional subset with an antitumor activity. Leukemia 2019 (PMID 31028278)
